Organism: Saccharomyces cerevisiae S288C
Source: Gene Ontology annotations
Aspect: molecular function
Evidence codes: IBA biological aspect of ancestor; IDA direct assay; NAS non-traceable author statement

Genes annotated directly (10):
- CHD1 (chromatin-remodeling ATPase CHD1): enables, IDA PMID:17259992
- ISW1 (chromatin-remodeling ATPase ISW1): enables, IDA PMID:17259992
- NET1 (Net1p): enables, IDA PMID:10219245; IBA
- POL5 (DNA-directed DNA polymerase): enables, IDA PMID:12093911; IBA
- RRN3 (rDNA-binding RNA polymerase I transcriptional factor): enables, IDA PMID:23393135
- RRN5 (Rrn5p): enables, IBA
- SNF2 (SWI/SNF catalytic subunit SNF2): enables, IDA PMID:23437238
- SNF6 (Snf6p): enables, IDA PMID:23437238
- SPT4 (transcription elongation factor SPT4): enables, IDA PMID:16908835
- TOF2 (Tof2p): enables, IBA

Complexes and other annotated entities (1):
- RENT complex: enables, NAS PMID:12923057

Further genes annotated to more specific terms (8):
FOB1, PZF1, TFC1, TFC3, TFC4, TFC6, TFC7, TFC8

GO term: rDNA binding
Binding to a DNA sequence encoding a ribosomal RNA.
Identifier: GO:0000182
Synonyms: ribosomal DNA binding
Parent terms: is a sequence-specific double-stranded DNA binding
Child terms with annotated genes: rDNA spacer replication fork barrier binding (1); 5S rDNA binding (7)
